# resistance to chemicals: increased (tebuconazole)

Organism: Saccharomyces cerevisiae S288C
Source: Saccharomyces Genome Database phenotype annotations

Genes whose perturbation gives this phenotype (87):
- YDR194W-A (uncharacterized protein): null, homozygous diploid, competitive growth, resistant at the IC10 concentration of tebuconazole relative to wt PMID:32919014
- RPL43A (60S ribosomal protein eL43 RPL43A): null, homozygous diploid, competitive growth, resistant at the IC20 concentration of tebuconazole relative to wt PMID:32919014
- YNL226W: null, homozygous diploid, competitive growth, resistant at the IC20 concentration of tebuconazole relative to wt PMID:32919014
- CGI121 (Cgi121p): null, homozygous diploid, competitive growth, resistant at the IC50 concentration of tebuconazole relative to wt PMID:32919014
- AIM9 (Aim9p): null, homozygous diploid, competitive growth, resistant at the IC10 concentration of tebuconazole relative to wt PMID:32919014
- MTC7 (Mtc7p): null, homozygous diploid, competitive growth, resistant at the IC50 concentration of tebuconazole relative to wt PMID:32919014
- HSP78 (chaperone ATPase HSP78): null, homozygous diploid, competitive growth, resistant at the IC10 concentration of tebuconazole relative to wt PMID:32919014
- POP2 (CCR4-NOT core DEDD family RNase subunit POP2): null, homozygous diploid, competitive growth, resistant at the IC50 concentration of tebuconazole relative to wt PMID:32919014
- RPS0A (40S ribosomal protein uS2 RPS0A): null, homozygous diploid, competitive growth, resistant at the IC50 concentration of tebuconazole relative to wt PMID:32919014
- TUM1 (thiosulfate sulfurtransferase): null, homozygous diploid, competitive growth, resistant at the IC50 concentration of tebuconazole relative to wt PMID:32919014
- HPM1 (protein-histidine N-methyltransferase): null, homozygous diploid, competitive growth, resistant at the IC50 concentration of tebuconazole relative to wt PMID:32919014
- PDR5 (ATP-binding cassette multidrug transporter PDR5): reduction of function, classical genetics PMID:31757931; reduction of function, classical genetics, same increase in resistance as pdr5-S837A and pdr5-S854A mutants PMID:31757931
- RPS18A (40S ribosomal protein uS13 RPS18A): null, homozygous diploid, competitive growth, resistant at the IC50 concentration of tebuconazole relative to wt PMID:32919014
- LCL1 (Lcl1p): null, homozygous diploid, competitive growth, resistant at the IC20 concentration of tebuconazole relative to wt PMID:32919014
- LDS2 (Lds2p): null, homozygous diploid, competitive growth, resistant at the IC10 concentration of tebuconazole relative to wt PMID:32919014
- ROX1 (Rox1p): null, homozygous diploid, competitive growth, resistant at the IC50 concentration of tebuconazole relative to wt PMID:32919014
- FTR1 (high-affinity iron permease FTR1): null, homozygous diploid, competitive growth, resistant at the IC50 concentration of tebuconazole relative to wt PMID:32919014
- VSB1 (Vsb1p): null, homozygous diploid, competitive growth, resistant at the IC50 concentration of tebuconazole relative to wt PMID:32919014
- GAG1 (Gag1p): null, homozygous diploid, competitive growth, resistant at the IC50 concentration of tebuconazole relative to wt PMID:32919014
- RPL14A (60S ribosomal protein eL14 RPL14A): null, homozygous diploid, competitive growth, resistant at the IC10 concentration of tebuconazole relative to wt PMID:32919014
- PNO1 (Pno1p): null, homozygous diploid, competitive growth, resistant at the IC20 concentration of tebuconazole relative to wt PMID:32919014
- MDM20 (Mdm20p): null, homozygous diploid, competitive growth, resistant at the IC50 concentration of tebuconazole relative to wt PMID:32919014
- RSA1 (Rsa1p): null, homozygous diploid, competitive growth, resistant at the IC50 concentration of tebuconazole relative to wt PMID:32919014
- RTG1 (Rtg1p): null, homozygous diploid, competitive growth, resistant at the IC50 concentration of tebuconazole relative to wt PMID:32919014
- ELO2 (fatty acid elongase ELO2): null, homozygous diploid, competitive growth, resistant at the IC50 concentration of tebuconazole relative to wt PMID:32919014
- YNL198C: null, homozygous diploid, competitive growth, resistant at the IC50 concentration of tebuconazole relative to wt PMID:32919014
- UBP6 (ubiquitin-specific protease UBP6): null, homozygous diploid, competitive growth, resistant at the IC50 concentration of tebuconazole relative to wt PMID:32919014
- GLN3 (nitrogen-responsive transcriptional regulator GLN3): null, homozygous diploid, competitive growth, resistant at the IC50 concentration of tebuconazole relative to wt PMID:32919014
- BEM4 (Bem4p): null, homozygous diploid, competitive growth, resistant at the IC20 concentration of tebuconazole relative to wt PMID:32919014
- CCW12 (Ccw12p): null, homozygous diploid, competitive growth, resistant at the IC20 concentration of tebuconazole relative to wt PMID:32919014
- IPT1 (inositolphosphotransferase): null, homozygous diploid, competitive growth, resistant at the IC10 concentration of tebuconazole relative to wt PMID:32919014
- SHM2 (glycine hydroxymethyltransferase SHM2): null, homozygous diploid, competitive growth, resistant at the IC20 concentration of tebuconazole relative to wt PMID:32919014
- NHP6A (high-mobility group nucleosome-binding protein): null, homozygous diploid, competitive growth, resistant at the IC50 concentration of tebuconazole relative to wt PMID:32919014
- GEF1 (Gef1p): null, homozygous diploid, competitive growth, resistant at the IC50 concentration of tebuconazole relative to wt PMID:32919014
- RPL17B (60S ribosomal protein uL22 RPL17B): null, homozygous diploid, competitive growth, resistant at the IC50 concentration of tebuconazole relative to wt PMID:32919014
- YAR1 (Yar1p): null, homozygous diploid, competitive growth, resistant at the IC50 concentration of tebuconazole relative to wt PMID:32919014
- RPS4B (40S ribosomal protein eS4 RPS4B): null, homozygous diploid, competitive growth, resistant at the IC50 concentration of tebuconazole relative to wt PMID:32919014
- SSO2 (syntaxin): null, homozygous diploid, competitive growth, resistant at the IC10 concentration of tebuconazole relative to wt PMID:32919014
- UBC7 (E2 ubiquitin-conjugating protein UBC7): null, homozygous diploid, competitive growth, resistant at the IC10 concentration of tebuconazole relative to wt PMID:32919014
- URA1 (dihydroorotate dehydrogenase): null, homozygous diploid, competitive growth, resistant at the IC10 concentration of tebuconazole relative to wt PMID:32919014
- RPL36A (60S ribosomal protein eL36 RPL36A): null, homozygous diploid, competitive growth, resistant at the IC10 concentration of tebuconazole relative to wt PMID:32919014
- TAT2 (aromatic amino acid transmembrane transporter TAT2): null, homozygous diploid, competitive growth, resistant at the IC20 concentration of tebuconazole relative to wt PMID:32919014
- YNL120C: null, homozygous diploid, competitive growth, resistant at the IC50 concentration of tebuconazole relative to wt PMID:32919014
- KAP120 (karyopherin KAP120): null, homozygous diploid, competitive growth, resistant at the IC50 concentration of tebuconazole relative to wt PMID:32919014
- PPZ1 (salt homeostasis regulator): null, homozygous diploid, competitive growth, resistant at the IC50 concentration of tebuconazole relative to wt PMID:32919014
- RRP8 (25S rRNA (adenine645-N1)-methyltransferase): null, homozygous diploid, competitive growth, resistant at the IC20 concentration of tebuconazole relative to wt PMID:32919014
- VTS1 (Vts1p): null, homozygous diploid, competitive growth, resistant at the IC20 concentration of tebuconazole relative to wt PMID:32919014
- YLR402W: null, homozygous diploid, competitive growth, resistant at the IC50 concentration of tebuconazole relative to wt PMID:32919014
- RPL31B (60S ribosomal protein eL31 RPL31B): null, homozygous diploid, competitive growth, resistant at the IC50 concentration of tebuconazole relative to wt PMID:32919014
- RTG3 (Rtg3p): null, homozygous diploid, competitive growth, resistant at the IC50 concentration of tebuconazole relative to wt PMID:32919014
- SRP40 (Srp40p): null, homozygous diploid, competitive growth, resistant at the IC20 concentration of tebuconazole relative to wt PMID:32919014
- COG6 (Golgi transport complex subunit COG6): null, homozygous diploid, competitive growth, resistant at the IC10 concentration of tebuconazole relative to wt PMID:32919014
- EMP46 (Emp46p): null, homozygous diploid, competitive growth, resistant at the IC10 concentration of tebuconazole relative to wt PMID:32919014
- CKA2 (casein kinase 2 catalytic subunit CKA2): null, homozygous diploid, competitive growth, resistant at the IC50 concentration of tebuconazole relative to wt PMID:32919014
- YPL102C: null, homozygous diploid, competitive growth, resistant at the IC20 concentration of tebuconazole relative to wt PMID:32919014
- PIB2 (Pib2p): null, homozygous diploid, competitive growth, resistant at the IC50 concentration of tebuconazole relative to wt PMID:32919014
- VPS63 (Vps63p): null, homozygous diploid, competitive growth, resistant at the IC50 concentration of tebuconazole relative to wt PMID:32919014
- PHO80 (Pho80p): null, homozygous diploid, competitive growth, resistant at the IC50 concentration of tebuconazole relative to wt PMID:32919014
- TRK1 (Trk1p): null, homozygous diploid, competitive growth, resistant at the IC50 concentration of tebuconazole relative to wt PMID:32919014
- FYV1 (Dubious open reading frame; unlikely to encode a functional protein, based on available experimental and comparative sequence data; not conserved in closely related Saccharomyces species; mutation decreases survival upon exposure to K1 killer toxin): null, homozygous diploid, competitive growth, resistant at the IC50 concentration of tebuconazole relative to wt PMID:32919014
- VPS74 (Vps74p): null, homozygous diploid, competitive growth, resistant at the IC50 concentration of tebuconazole relative to wt PMID:32919014
- DFP3 (DUP240 family protein): null, homozygous diploid, competitive growth, resistant at the IC10 concentration of tebuconazole relative to wt PMID:32919014
- ASI2 (Asi2p): null, homozygous diploid, competitive growth, resistant at the IC10 concentration of tebuconazole relative to wt PMID:32919014
- RPS17B (40S ribosomal protein eS17 RPS17B): null, homozygous diploid, competitive growth, resistant at the IC20 concentration of tebuconazole relative to wt PMID:32919014
- OPI11 (Dubious open reading frame; unlikely to encode a functional protein, based on available experimental and comparative sequence data; largely overlaps verified gene RPL43A/YPR043W; deletion confers sensitivity to GSAO): null, homozygous diploid, competitive growth, resistant at the IC20 concentration of tebuconazole relative to wt PMID:32919014
- UBP14 (ubiquitin-specific protease UBP14): null, homozygous diploid, competitive growth, resistant at the IC50 concentration of tebuconazole relative to wt PMID:32919014
- YNL285W: null, homozygous diploid, competitive growth, resistant at the IC10 concentration of tebuconazole relative to wt PMID:32919014
- IOC3 (Ioc3p): null, homozygous diploid, competitive growth, resistant at the IC10 concentration of tebuconazole relative to wt PMID:32919014
- SUM1 (Sum1p): null, homozygous diploid, competitive growth, resistant at the IC50 concentration of tebuconazole relative to wt PMID:32919014
- RCI37 (Rci37p): null, homozygous diploid, competitive growth, resistant at the IC50 concentration of tebuconazole relative to wt PMID:32919014
- YPS7 (putative aspartic endopeptidase): null, homozygous diploid, competitive growth, resistant at the IC20 concentration of tebuconazole relative to wt PMID:32919014
- GCR2 (Gcr2p): null, homozygous diploid, competitive growth, resistant at the IC50 concentration of tebuconazole relative to wt PMID:32919014
- RPL24A (60S ribosomal protein eL24 RPL24A): null, homozygous diploid, competitive growth, resistant at the IC50 concentration of tebuconazole relative to wt PMID:32919014
- NOP12 (rRNA-processing protein NOP12): null, homozygous diploid, competitive growth, resistant at the IC50 concentration of tebuconazole relative to wt PMID:32919014
- RPL37A (60S ribosomal protein eL37 RPL37A): null, homozygous diploid, competitive growth, resistant at the IC50 concentration of tebuconazole relative to wt PMID:32919014
- HCR1 (translation initiation factor eIF3 core subunit j): null, homozygous diploid, competitive growth, resistant at the IC50 concentration of tebuconazole relative to wt PMID:32919014
- FET3 (ferroxidase FET3): null, homozygous diploid, competitive growth, resistant at the IC50 concentration of tebuconazole relative to wt PMID:32919014
- ITR1 (myo-inositol transporter ITR1): null, homozygous diploid, competitive growth, resistant at the IC50 concentration of tebuconazole relative to wt PMID:32919014; null, classical genetics, YNB PMID:34903049
- GPP1 (glycerol-1-phosphatase GPP1): null, homozygous diploid, competitive growth, resistant at the IC50 concentration of tebuconazole relative to wt PMID:32919014
- SSM4 (E3 ubiquitin-protein ligase SSM4): null, homozygous diploid, competitive growth, resistant at the IC20 concentration of tebuconazole relative to wt PMID:32919014
- PRR1 (serine/threonine protein kinase PRR1): null, homozygous diploid, competitive growth, resistant at the IC10 concentration of tebuconazole relative to wt PMID:32919014
- REC104 (Rec104p): null, homozygous diploid, competitive growth, resistant at the IC20 concentration of tebuconazole relative to wt PMID:32919014
- ACB1 (long-chain fatty acid transporter ACB1): null, homozygous diploid, competitive growth, resistant at the IC50 concentration of tebuconazole relative to wt PMID:32919014
- NOT3 (CCR4-NOT core subunit NOT3): null, homozygous diploid, competitive growth, resistant at the IC50 concentration of tebuconazole relative to wt PMID:32919014
- YCK3 (casein kinase YCK3): null, homozygous diploid, competitive growth, resistant at the IC10 concentration of tebuconazole relative to wt PMID:32919014
- MYG1 (Myg1p): null, homozygous diploid, competitive growth, resistant at the IC50 concentration of tebuconazole relative to wt PMID:32919014
- NPR2 (nitrogen permease regulating protein NPR2): null, homozygous diploid, competitive growth, resistant at the IC50 concentration of tebuconazole relative to wt PMID:32919014

Parent terms: is a resistance to chemicals: increased
